# pms2

Organism: Homo sapiens
Source: Harmonizome dataset GeneRIF Biological Term Annotations
Set type: biological term
Association: gene-biological term associations from literature-supported statements describing functions of genes
Measurement: association by literature curation

PMS2 postmeiotic segregation increased 2 (S. cerevisiae). This gene is one of the PMS2 gene family members found in clusters on chromosome 7. The product of this gene is involved in DNA mismatch repair. It forms a heterodimer with MLH1 and this complex interacts with other complexes bound to mismatched bases. Mutations in this gene are associated with hereditary nonpolyposis colorectal cancer, Turcot syndrome, and are a cause of supratentorial primitive neuroectodermal tumors. Alternatively spliced transcript variants have been observed for this gene. [provided by RefSeq, Jul 2008] (NCBI Entrez Gene Database, 5395)

Genes (11):
PMS2, GSK3B, CDKN2A, CTNNB1, RBAK, GNA12, MSH2, TP53, MLH1, TP73, MSH6
